Gene list: Thrombophlebitis
Species: Homo sapiens
Database: Harmonizome dataset CTD Gene-Disease Associations
Description: A phlebitis that results from a blood clot in the vessel. (Human Disease Ontology, DOID_3875)
Link: http://ctdbase.org/detail.go?type=disease&acc=MESH:D013924
Set type: disease
Association: gene-disease associations by manual literature curation
Measurement: association by literature curation

Genes (28):
- CYP3A4 (cytochrome P450 family 3 subfamily A member 4)
- CASP3 (caspase 3)
- ABCC2 (ATP binding cassette subfamily C member 2)
- CAT (catalase)
- GABRB3 (gamma-aminobutyric acid type A receptor subunit beta3)
- PROC (protein C, inactivator of coagulation factors Va and VIIIa)
- IL6 (interleukin 6)
- FAS (Fas cell surface death receptor)
- BCL2 (BCL2 apoptosis regulator)
- TNF (tumor necrosis factor)
- CRP (C-reactive protein)
- BAX (BCL2 associated X, apoptosis regulator)
- ACAT1 (acetyl-CoA acetyltransferase 1)
- ABCC3 (ATP binding cassette subfamily C member 3)
- KRT18 (keratin 18)
- TYMP (thymidine phosphorylase)
- VCAM1 (vascular cell adhesion molecule 1)
- JUN (Jun proto-oncogene, AP-1 transcription factor subunit)
- SERPINC1 (serpin family C member 1)
- CLIC1 (CLIC family member 1)
- IL1B (interleukin 1 beta)
- ABCB11 (ATP binding cassette subfamily B member 11)
- FKBPL (FKBP prolyl isomerase like)
- KLF4 (KLF transcription factor 4)
- CYP2C9 (cytochrome P450 family 2 subfamily C member 9)
- F2 (coagulation factor II, thrombin)
- GABRG2 (gamma-aminobutyric acid type A receptor subunit gamma2)
- FOS (Fos proto-oncogene, AP-1 transcription factor subunit)
